Gene set: INHBE
Species: Homo sapiens
Database: Harmonizome dataset Pathway Commons Protein-Protein Interactions
Description: inhibin, beta E. INHBE is a member of the activin beta family (see INHBA; MIM 147290) that plays a role in pancreatic exocrine cell growth and proliferation (Hashimoto et al., 2006 [PubMed 16426570]).[supplied by OMIM, May 2008] (NCBI Entrez Gene Database, 83729)
Link: http://www.ncbi.nlm.nih.gov/gene/83729
Set type: interacting protein
Association: protein-protein associations from low-throughput or high-throughput protein-protein interaction data
Measurement: association by data aggregation

Genes (17):
BAMBI, SMAD9, SMAD2, HRAS, SMAD3, MAP3K7, FSHB, CGA, MAP3K7CL, FKBP1A, RRAS, PTEN, NRAS, SMAD1, ELAVL1, FST, HNF4A
